Regulator (lncRNA or gene): SNHG17 (small nucleolar RNA host gene 17)
Species: Homo sapiens
Database: LncTarD

Positively regulated targets (9):
- E2F3 (E2F transcription factor 3): Hepatocellular carcinoma, ceRNA(miR-141-3p), cell proliferation(+);cell migration(+);cell invasion(+);cell cycle(+); PMID 31310946
- ELF1 (E74 like ETS transcription factor 1): Oral squamous cell carcinoma, ceRNA(miR-384), cell growth(+);WNT/beta-catenin signaling pathway(+); PMID 33531646
- H2AX (H2A.X variant histone): Renal cell carcinoma, ceRNA(miR-328-3p), cancer progression(+); PMID 34497156
- LRPPRC (leucine rich pentatricopeptide repeat containing): Cancer, cell cycle phase transition (+);cell proliferation(+);cell growth(+); PMID 34671012
- NETO2 (neuropilin and tolloid like 2): Lung adenocarcinoma, ceRNA(miR-193a-5p), apoptosis process(-);cell migration(-);cell proliferation(-); PMID 34671432
- RFX1 (regulatory factor X1): Hepatocellular carcinoma, ceRNA(miR-3180-3p), cell growth(+);cell metastasis(+);cell proliferation(+);cell migration(+);cell invasion(+);epithelial to mesenchymal transition(+); PMID 33519911
- SP1 (Sp1 transcription factor): Tongue squamous cell carcinoma, ceRNA(miR-876), cell proliferation(+);cell invasion(+);cell migration(+);tumor growth(+); PMID 32089063
- Trim23-PES1: Colorectal cancer, ceRNA(miR-339-5p), tumor growth(+);cell metastasis(+); PMID 34782005
- ZEB2 (zinc finger E-box binding homeobox 2): Hepatocellular carcinoma, ceRNA(miR-141-3p), cell proliferation(+);cell migration(+);cell invasion(+);cell cycle(+); PMID 31310946

Negatively regulated targets (4):
- MIR942 (microRNA 942): Pancreatic cancer, sponge, apoptosis process(-);cell proliferation(+);cell invasion(+); PMID 33841638
- miR-124-3p: Breast cancer, sponge, cancer progression(+);cell proliferation(+);cell migration(+);cell invasion(+); PMID 32042267
- CDKN1C (cyclin dependent kinase inhibitor 1C): Colorectal cancer, histone modification, cell proliferation(+);prognosis(-); Gastric cancer, cell proliferation(+);cell invasion(+);cell migration(+);cell cycle(+);apoptosis process(-); Hepatocellular carcinoma, cell proliferation(+);cell cycle(+); PMID 28933484, 30256413, 34921029
- p15: Gastric cancer, cell proliferation(+);cell invasion(+);cell migration(+);cell cycle(+);apoptosis process(-); PMID 30256413
